Organism: Homo sapiens
Source: miEAA, GO Annotations indirect mature

microRNAs (781):
hsa-miR-7978, hsa-miR-33a-5p, hsa-miR-134-3p, hsa-miR-376b-5p, hsa-miR-424-5p, hsa-miR-548av-5p, hsa-miR-551b-5p, hsa-miR-202-3p, hsa-miR-342-5p, hsa-miR-2054, hsa-miR-3605-5p, hsa-miR-139-5p, hsa-miR-3714, hsa-miR-1237-3p, hsa-miR-548u, hsa-miR-6772-3p, hsa-miR-4722-5p, hsa-miR-6735-5p, hsa-miR-1252-3p, hsa-miR-8079, hsa-miR-3158-5p, hsa-miR-520f-3p, hsa-miR-4665-5p, hsa-miR-3065-5p, hsa-miR-4746-5p,
hsa-miR-3942-3p, hsa-miR-3119, hsa-miR-4481, hsa-miR-938, hsa-miR-28-3p, hsa-miR-4458, hsa-miR-1304-5p, hsa-miR-6741-5p, hsa-miR-6878-5p, hsa-miR-6727-3p, hsa-miR-3926, hsa-miR-6823-3p, hsa-miR-186-5p, hsa-miR-6513-3p, hsa-miR-6835-3p, hsa-let-7e-5p, hsa-miR-145-5p, hsa-miR-1227-3p, hsa-miR-3136-5p, hsa-miR-3156-5p, hsa-miR-373-5p, hsa-miR-4653-5p, hsa-miR-6769a-5p, hsa-miR-8073, hsa-miR-4277,
hsa-miR-491-5p, hsa-miR-651-5p, hsa-miR-6854-5p, hsa-miR-935, hsa-miR-6793-5p, hsa-miR-5591-3p, hsa-miR-4427, hsa-miR-6805-3p, hsa-miR-298, hsa-miR-519b-3p, hsa-miR-1296-5p, hsa-miR-548p, hsa-miR-516a-5p, hsa-miR-7705, hsa-miR-3115, hsa-miR-5010-3p, hsa-miR-3606-5p, hsa-miR-486-3p, hsa-miR-6841-3p, hsa-miR-597-5p, hsa-miR-577, hsa-miR-5193, hsa-miR-1304-3p, hsa-miR-6760-5p, hsa-miR-548k,
hsa-miR-4796-3p, hsa-miR-301b-3p, hsa-miR-548b-5p, hsa-miR-1244, hsa-miR-548h-3p, hsa-miR-6802-3p, hsa-miR-181d-5p, hsa-miR-493-3p, hsa-miR-4474-5p, hsa-miR-3154, hsa-miR-432-5p, hsa-miR-6852-5p, hsa-miR-1915-5p, hsa-miR-3681-3p, hsa-miR-4519, hsa-miR-539-5p, hsa-miR-4670-3p, hsa-miR-3972, hsa-miR-374c-5p, hsa-miR-7161-5p, hsa-miR-181c-5p, hsa-miR-5700, hsa-miR-507, hsa-miR-6860, hsa-miR-3145-5p,
hsa-miR-653-3p, hsa-miR-509-5p, hsa-miR-4448, hsa-miR-320c, hsa-miR-615-5p, hsa-miR-125b-2-3p, hsa-miR-520h, hsa-miR-6739-3p, hsa-miR-3202, hsa-miR-7156-5p, hsa-miR-4306, hsa-miR-520a-5p, hsa-miR-4722-3p, hsa-miR-4632-5p, hsa-miR-891a-3p, hsa-miR-1260b, hsa-miR-3924, hsa-miR-4640-5p, hsa-miR-6124, hsa-miR-4434, hsa-miR-29c-3p, hsa-miR-23a-3p, hsa-miR-6834-3p, hsa-miR-148b-3p, hsa-miR-5680,
hsa-miR-365a-3p, hsa-miR-589-3p, hsa-miR-548bb-5p, hsa-miR-7-5p, hsa-miR-603, hsa-miR-5190, hsa-miR-4725-5p, hsa-miR-655-3p, hsa-miR-3658, hsa-miR-202-5p, hsa-miR-302f, hsa-miR-1226-3p, hsa-miR-3691-3p, hsa-miR-195-5p, hsa-miR-4272, hsa-miR-199b-5p, hsa-miR-4780, hsa-miR-4680-3p, hsa-miR-526b-3p, hsa-miR-508-5p, hsa-miR-6766-5p, hsa-miR-16-5p, hsa-miR-921, hsa-miR-10b-5p, hsa-miR-4463,
hsa-miR-4501, hsa-miR-600, hsa-miR-95-5p, hsa-miR-4325, hsa-miR-587, hsa-miR-6844, hsa-miR-942-3p, hsa-miR-128-3p, hsa-miR-548a-5p, hsa-miR-4524a-3p, hsa-miR-5681a, hsa-miR-1252-5p, hsa-miR-520g-3p, hsa-miR-1205, hsa-let-7a-2-3p, hsa-miR-409-5p, hsa-miR-4274, hsa-miR-548ad-5p, hsa-miR-592, hsa-miR-1-5p, hsa-miR-6829-3p, hsa-miR-4723-5p, hsa-miR-548w, hsa-miR-940, hsa-miR-4282,
hsa-miR-1248, hsa-miR-302a-3p, hsa-miR-520e-3p, hsa-miR-556-3p, hsa-miR-7704, hsa-miR-605-3p, hsa-miR-140-3p, hsa-miR-320a-3p, hsa-miR-6792-5p, hsa-miR-100-5p, hsa-miR-28-5p, hsa-miR-382-5p, hsa-miR-149-5p, hsa-miR-372-3p, hsa-miR-6838-5p, hsa-miR-5692c, hsa-miR-4439, hsa-miR-4742-3p, hsa-miR-3157-3p, hsa-miR-505-3p, hsa-miR-548m, hsa-miR-6133, hsa-miR-548am-5p, hsa-miR-548d-5p, hsa-miR-5692a,
hsa-miR-130b-3p, hsa-miR-362-3p, hsa-miR-548ar-3p, hsa-miR-519a-3p, hsa-miR-2276-3p, hsa-miR-7111-5p, hsa-miR-888-3p, hsa-miR-20a-5p, hsa-miR-6783-5p, hsa-miR-375-3p, hsa-miR-1202, hsa-miR-548t-5p, hsa-miR-4638-5p, hsa-miR-4699-3p, hsa-miR-499a-5p, hsa-miR-6741-3p, hsa-miR-219b-5p, hsa-miR-3973, hsa-miR-6879-5p, hsa-miR-4496, hsa-miR-5698, hsa-miR-4477b, hsa-miR-7843-5p, hsa-miR-363-3p, hsa-miR-3613-3p,
hsa-miR-3182, hsa-miR-3158-3p, hsa-miR-2909, hsa-miR-34a-5p, hsa-miR-6733-3p, hsa-miR-8067, hsa-miR-6134, hsa-miR-3148, hsa-miR-607, hsa-miR-2117, hsa-miR-3163, hsa-miR-3159, hsa-miR-6763-5p, hsa-miR-548o-3p, hsa-miR-939-3p, hsa-miR-302b-5p, hsa-miR-548aq-5p, hsa-miR-520a-3p, hsa-miR-1912-3p, hsa-miR-25-3p, hsa-miR-3124-3p, hsa-miR-376c-3p, hsa-miR-124-5p, hsa-miR-941, hsa-miR-548n,
hsa-miR-371b-5p, hsa-miR-548ay-5p, hsa-miR-199a-5p, hsa-miR-3915, hsa-miR-130a-3p, hsa-miR-106a-3p, hsa-miR-891b, hsa-miR-5010-5p, hsa-miR-4707-3p, hsa-miR-4436b-5p, hsa-miR-4753-3p, hsa-miR-511-5p, hsa-miR-7159-5p, hsa-miR-4653-3p, hsa-miR-6769b-5p, hsa-miR-548v, hsa-miR-520b-3p, hsa-miR-4486, hsa-miR-548at-5p, hsa-miR-4717-3p, hsa-miR-210-5p, hsa-miR-6501-3p, hsa-miR-875-5p, hsa-miR-4262, hsa-miR-3611,
hsa-miR-21-5p, hsa-miR-148a-3p, hsa-miR-612, hsa-miR-6893-5p, hsa-miR-939-5p, hsa-miR-92a-2-5p, hsa-miR-19a-5p, hsa-miR-216a-3p, hsa-miR-10a-5p, hsa-miR-4693-5p, hsa-miR-6809-3p, hsa-miR-943, hsa-miR-6875-3p, hsa-miR-4276, hsa-miR-4661-3p, hsa-miR-548ap-5p, hsa-miR-6891-5p, hsa-miR-99a-5p, hsa-miR-767-3p, hsa-miR-3679-3p, hsa-miR-197-3p, hsa-miR-9500, hsa-miR-4638-3p, hsa-miR-4318, hsa-miR-890,
hsa-miR-3646, hsa-miR-3173-3p, hsa-miR-1297, hsa-miR-190a-5p, hsa-miR-517-5p, hsa-miR-4293, hsa-miR-20b-3p, hsa-miR-6838-3p, hsa-miR-24-3p, hsa-miR-6856-5p, hsa-miR-125b-5p, hsa-miR-3177-5p, hsa-miR-548ak, hsa-miR-1298-3p, hsa-miR-203a-3p, hsa-miR-4494, hsa-miR-6747-5p, hsa-miR-6130, hsa-miR-6825-5p, hsa-miR-4686, hsa-miR-624-3p, hsa-miR-6855-3p, hsa-miR-4302, hsa-miR-1271-5p, hsa-miR-759,
hsa-miR-1323, hsa-miR-483-5p, hsa-miR-130b-5p, hsa-miR-8054, hsa-miR-221-3p, hsa-miR-503-5p, hsa-miR-3679-5p, hsa-miR-208b-3p, hsa-miR-4260, hsa-miR-1257, hsa-miR-193b-3p, hsa-miR-3153, hsa-miR-181a-2-3p, hsa-let-7c-3p, hsa-miR-4689, hsa-miR-4651, hsa-miR-15b-5p, hsa-miR-4437, hsa-miR-6081, hsa-miR-4700-3p, hsa-miR-6780b-3p, hsa-miR-4451, hsa-miR-3191-5p, hsa-miR-32-3p, hsa-miR-6737-5p,
hsa-miR-302e, hsa-miR-6756-5p, hsa-miR-144-3p, hsa-miR-542-3p, hsa-miR-4527, hsa-miR-2355-5p, hsa-miR-4789-3p, hsa-miR-3677-5p, hsa-miR-34c-5p, hsa-miR-651-3p, hsa-miR-4664-5p, hsa-miR-7156-3p, hsa-miR-1307-3p, hsa-miR-8087, hsa-miR-6857-3p, hsa-miR-6739-5p, hsa-miR-373-3p, hsa-miR-4507, hsa-miR-6776-3p, hsa-miR-204-5p, hsa-miR-3529-3p, hsa-miR-4659a-3p, hsa-miR-544a, hsa-miR-548au-5p, hsa-miR-22-3p,
hsa-let-7d-5p, hsa-miR-141-5p, hsa-miR-548ax, hsa-miR-4703-3p, hsa-miR-3150a-3p, hsa-miR-6868-3p, hsa-miR-6830-3p, hsa-miR-7162-3p, hsa-miR-3666, hsa-miR-6733-5p, hsa-miR-4674, hsa-miR-3692-3p, hsa-miR-6503-5p, hsa-miR-3164, hsa-miR-6867-5p, hsa-miR-4533, hsa-miR-877-3p, hsa-miR-223-3p, hsa-miR-2114-3p, hsa-miR-4772-3p, hsa-miR-554, hsa-miR-410-3p, hsa-miR-6819-5p, hsa-miR-622, hsa-miR-299-3p,
hsa-miR-146a-3p, hsa-miR-1245a, hsa-miR-6508-5p, hsa-miR-6826-5p, hsa-miR-221-5p, hsa-miR-302b-3p, hsa-miR-3925-5p, hsa-miR-6847-5p, hsa-miR-616-5p, hsa-miR-4659b-3p, hsa-miR-4474-3p, hsa-miR-4440, hsa-miR-6715b-3p, hsa-miR-514b-5p, hsa-miR-3151-5p, hsa-miR-340-5p, hsa-miR-518a-5p, hsa-miR-5582-3p, hsa-miR-4446-3p, hsa-miR-874-3p, hsa-miR-1180-3p, hsa-miR-493-5p, hsa-miR-16-1-3p, hsa-let-7g-3p, hsa-miR-32-5p,
hsa-miR-4999-3p, hsa-miR-342-3p, hsa-miR-548c-3p, hsa-miR-6885-3p, hsa-miR-7844-5p, hsa-miR-6890-3p, hsa-miR-302c-5p, hsa-miR-3654, hsa-miR-623, hsa-miR-4668-5p, hsa-miR-4312, hsa-miR-892b, hsa-miR-7114-5p, hsa-miR-4295, hsa-miR-4641, hsa-miR-4726-5p, hsa-miR-4255, hsa-miR-548f-3p, hsa-miR-3688-5p, hsa-miR-92a-3p, hsa-miR-8062, hsa-miR-1277-5p, hsa-miR-595, hsa-miR-548q, hsa-miR-548ao-5p,
hsa-miR-192-5p, hsa-miR-376c-5p, hsa-miR-5691, hsa-miR-381-5p, hsa-miR-6504-3p, hsa-miR-101-3p, hsa-miR-5579-3p, hsa-miR-3187-5p, hsa-miR-767-5p, hsa-miR-4524a-5p, hsa-miR-1296-3p, hsa-miR-215-5p, hsa-miR-433-5p, hsa-miR-7158-5p, hsa-miR-190a-3p, hsa-miR-4737, hsa-miR-6077, hsa-miR-4704-5p, hsa-miR-152-3p, hsa-miR-4516, hsa-miR-1184, hsa-miR-494-3p, hsa-miR-1343-5p, hsa-miR-5703, hsa-miR-6083,
hsa-miR-4500, hsa-miR-499b-3p, hsa-miR-6791-3p, hsa-miR-625-5p, hsa-miR-5585-5p, hsa-miR-1281, hsa-miR-3921, hsa-miR-409-3p, hsa-miR-8066, hsa-miR-6870-5p, hsa-miR-129-5p, hsa-miR-6750-3p, hsa-miR-6747-3p, hsa-miR-132-3p, hsa-miR-4681, hsa-miR-3974, hsa-miR-1227-5p, hsa-miR-3620-3p, hsa-miR-4328, hsa-miR-1229-3p, hsa-miR-593-5p, hsa-miR-6832-5p, hsa-miR-3941, hsa-miR-544b, hsa-miR-27b-5p,
hsa-miR-505-5p, hsa-miR-455-5p, hsa-miR-617, hsa-miR-320b, hsa-miR-512-3p, hsa-miR-885-3p, hsa-miR-30a-5p, hsa-miR-4436b-3p, hsa-miR-6865-3p, hsa-miR-5006-5p, hsa-miR-5011-5p, hsa-let-7f-5p, hsa-miR-4513, hsa-miR-19a-3p, hsa-miR-302d-5p, hsa-miR-208a-3p, hsa-miR-527, hsa-miR-6831-5p, hsa-miR-6812-5p, hsa-miR-3175, hsa-miR-143-3p, hsa-miR-6830-5p, hsa-miR-30d-3p, hsa-miR-6074, hsa-miR-6808-5p,
hsa-miR-30a-3p, hsa-miR-222-3p, hsa-miR-3152-3p, hsa-miR-6079, hsa-miR-181b-5p, hsa-miR-548h-5p, hsa-miR-500b-5p, hsa-miR-548ar-5p, hsa-miR-124-3p, hsa-miR-4418, hsa-miR-6858-5p, hsa-miR-142-3p, hsa-miR-106a-5p, hsa-miR-5584-3p, hsa-miR-596, hsa-miR-4273, hsa-miR-5187-3p, hsa-miR-7151-5p, hsa-miR-216b-3p, hsa-miR-488-5p, hsa-miR-5579-5p, hsa-miR-412-3p, hsa-miR-4520-3p, hsa-miR-548bb-3p, hsa-miR-378g,
hsa-miR-4715-3p, hsa-miR-6129, hsa-miR-1263, hsa-miR-5582-5p, hsa-miR-513c-5p, hsa-miR-7851-3p, hsa-miR-5088-5p, hsa-miR-557, hsa-miR-3143, hsa-miR-301a-3p, hsa-miR-6800-5p, hsa-miR-548s, hsa-miR-548az-3p, hsa-miR-6845-3p, hsa-miR-6758-5p, hsa-miR-29a-3p, hsa-miR-5196-3p, hsa-miR-576-3p, hsa-miR-5571-5p, hsa-miR-1295b-5p, hsa-miR-8485, hsa-miR-4536-5p, hsa-miR-1-3p, hsa-miR-26b-5p, hsa-miR-4540,
hsa-miR-4684-5p, hsa-miR-1468-3p, hsa-miR-543, hsa-miR-324-5p, hsa-miR-6824-5p, hsa-miR-4280, hsa-miR-17-3p, hsa-miR-4279, hsa-miR-181a-5p, hsa-miR-5092, hsa-miR-6886-3p, hsa-miR-212-3p, hsa-miR-6783-3p, hsa-miR-5697, hsa-miR-520c-3p, hsa-miR-4644, hsa-miR-513a-5p, hsa-miR-4709-3p, hsa-miR-182-5p, hsa-miR-5089-3p, hsa-miR-6127, hsa-miR-454-3p, hsa-miR-548ab, hsa-miR-4504, hsa-miR-6879-3p,
hsa-miR-6508-3p, hsa-miR-96-5p, hsa-let-7a-5p, hsa-miR-509-3-5p, hsa-miR-4304, hsa-miR-892a, hsa-miR-6828-3p, hsa-miR-8063, hsa-miR-499a-3p, hsa-miR-23b-5p, hsa-miR-27a-3p, hsa-miR-660-5p, hsa-miR-4510, hsa-miR-150-3p, hsa-miR-454-5p, hsa-miR-4447, hsa-miR-548as-5p, hsa-miR-6512-5p, hsa-miR-4804-3p, hsa-miR-337-3p, hsa-miR-548o-5p, hsa-miR-30e-3p, hsa-miR-485-5p, hsa-miR-5003-5p, hsa-miR-374b-5p,
hsa-miR-137-3p, hsa-miR-1251-5p, hsa-miR-122-5p, hsa-miR-7155-5p, hsa-miR-335-5p, hsa-miR-369-3p, hsa-miR-646, hsa-miR-185-5p, hsa-miR-6873-5p, hsa-miR-1224-5p, hsa-miR-629-3p, hsa-miR-4732-5p, hsa-miR-548az-5p, hsa-miR-548z, hsa-miR-4503, hsa-miR-374a-5p, hsa-miR-4709-5p, hsa-let-7b-5p, hsa-miR-365b-3p, hsa-miR-302d-3p, hsa-miR-6820-3p, hsa-miR-3609, hsa-miR-326, hsa-miR-7703, hsa-miR-4311,
hsa-let-7c-5p, hsa-miR-190b-5p, hsa-miR-98-5p, hsa-miR-1301-3p, hsa-miR-93-3p, hsa-miR-345-5p, hsa-miR-6770-5p, hsa-miR-1285-3p, hsa-miR-548ah-5p, hsa-miR-558, hsa-miR-153-5p, hsa-miR-582-5p, hsa-miR-619-3p, hsa-miR-502-5p, hsa-miR-421, hsa-miR-3617-5p, hsa-miR-93-5p, hsa-miR-5189-5p, hsa-miR-1343-3p, hsa-miR-608, hsa-miR-497-5p, hsa-miR-4677-5p, hsa-miR-548j-5p, hsa-miR-4697-3p, hsa-miR-548c-5p,
hsa-miR-615-3p, hsa-miR-1253, hsa-miR-548d-3p, hsa-miR-4797-5p, hsa-miR-6882-3p, hsa-miR-324-3p, hsa-miR-4512, hsa-let-7i-5p, hsa-miR-455-3p, hsa-miR-30b-5p, hsa-miR-2053, hsa-miR-4793-5p, hsa-miR-187-5p, hsa-miR-4749-3p, hsa-miR-7161-3p, hsa-miR-4428, hsa-miR-548l, hsa-miR-4472, hsa-miR-3940-5p, hsa-miR-3180-5p, hsa-miR-6731-5p, hsa-miR-3139, hsa-miR-302c-3p, hsa-miR-4485-5p, hsa-miR-23b-3p,
hsa-miR-17-5p, hsa-miR-26a-5p, hsa-miR-548a-3p, hsa-miR-3927-3p, hsa-miR-6742-5p, hsa-miR-2682-3p, hsa-miR-6510-5p, hsa-miR-760, hsa-miR-545-3p, hsa-miR-4710, hsa-miR-4777-3p, hsa-miR-6742-3p, hsa-miR-92b-3p, hsa-miR-548y, hsa-miR-6505-3p, hsa-miR-301b-5p, hsa-miR-660-3p, hsa-miR-4289, hsa-miR-362-5p, hsa-miR-4465, hsa-miR-374b-3p, hsa-miR-4720-3p, hsa-miR-376a-5p, hsa-miR-367-3p, hsa-miR-196a-5p,
hsa-miR-744-5p, hsa-miR-7853-5p, hsa-miR-4745-5p, hsa-miR-6796-5p, hsa-miR-4524b-5p, hsa-miR-19b-3p, hsa-miR-155-5p, hsa-miR-29b-3p, hsa-miR-423-5p, hsa-miR-641, hsa-miR-548ac, hsa-miR-301a-5p, hsa-miR-484, hsa-miR-4257, hsa-miR-548e-3p, hsa-miR-3680-5p, hsa-miR-1976, hsa-miR-1275, hsa-miR-644a, hsa-miR-4284, hsa-miR-1185-5p, hsa-miR-4525, hsa-miR-4802-3p, hsa-miR-27b-3p, hsa-miR-520d-3p,
hsa-miR-3194-3p, hsa-miR-3671, hsa-miR-5692b, hsa-miR-23a-5p, hsa-miR-20b-5p, hsa-miR-345-3p, hsa-miR-873-5p, hsa-miR-519c-3p, hsa-let-7g-5p, hsa-miR-548ae-5p, hsa-miR-30c-5p, hsa-miR-3160-5p, hsa-miR-559, hsa-miR-106b-5p, hsa-miR-6781-3p, hsa-miR-4422, hsa-miR-708-5p, hsa-miR-15a-5p, hsa-miR-425-5p, hsa-miR-331-3p, hsa-miR-548i, hsa-miR-329-3p, hsa-miR-4642, hsa-miR-525-5p, hsa-miR-18a-3p,
hsa-miR-6509-3p, hsa-miR-218-5p, hsa-miR-1285-5p, hsa-miR-519d-3p, hsa-miR-6793-3p, hsa-miR-8085

microRNA set: stress granule assembly (GO:0034063)
